Carcinoma of larynx
Homo sapiens, Enrichr library DisGeNET

Set type: genes associated with a disease
Resource: https://www.disgenet.org

Genes (176):
HPGDS, IGF1R, ADH4, NUCLEOLIN, TNF, TP53, ERCC1, PTPN11, MIR196A1, SLC2A3, PLK1, CASP3, INSR, KLF5, TGFA, KMT2C, PSIP1, PIK3CA, PROM1, HSPA4, PIK3CB, NR1H2, CYP1B1, DCAF12, MIR30B,
AD11, PFN1, SLPI, XPA, DNAJB7, SOX2, AVP, EGFR, ERCC6, SATB2, MIR9-3, GSK3B, ADH1A, CHD5, CAPN1, RECQL, ZYX, ABCG2, SERPINB4, LONP1, TOPBP1, ADH6, GDE1, BCL2, AKR1B1,
RARB, GSTM1, RECQL5, KCNH2, MMP11, XRCC1, CTTN, MPO, ANXA5, DNLZ, IL1B, ANXA1, FSD1, MIR503, IL2RB, CRYAB, MIR27A, MMP3, MSH2, RUNX3, CYP2E1, GSTP1, CNDP2, SULT1E1, EMP1,
CYP1A1, S100A2, MAGEE1, AKR1A1, MIR145, NAT2, AURKA, BTG2, ADH5, PIK3CG, EPHX1, ERGIC1, PGF, TNFSF13, CADM1, CUX1, HIF1A, RSPO1, STAT3, ARL11, MIR152, TNFRSF1A, MIR155, MIR1290, MDM2,
PLK2, SLC12A9, ITGAV, MRE11, CD44, MT2A, SLC19A1, ADH1C, CHEK2, SLC2A14, PDIA3, NBN, ADH1B, MIR203A, MIR296, HPSE, RBP1, TNC, CCND1, CSF2, TYMS, ABCB1, CDKN1A, MMP9, GSTM3,
MTAP, BIRC5, GSTM2, MLH1, MAP3K8, GGNBP2, IL12B, MCL1, CAST, SEMA6A, XPC, IGF1, KHSRP, CD80, ERCC2, ENTPD5, BRCA1, FSD1L, FOXP4, MIR21, OGT, PAK4, TOP2B, PIK3CD, GSTT1,
SIGLEC7, HCLS1, MIR9-1, EPHA7, RAD23B, SLC2A1, RAD50, UGT1A7, TNFRSF1B, NOS3, F2R, CDKN2A, PTGS2, MAPK3, ERCC4, MIR106B, MIR195, PRKD1, EPHB6, ERCC5, COMMD3-BMI1, UGT1A1, BMI1, INPP4B, CAPN10,
CXCL8
